Set: GOBP_UBIQUITIN_DEPENDENT_PROTEIN_CATABOLIC_PROCESS_VIA_THE_N_END_RULE_PATHWAY
Species: Homo sapiens
Database: MSigDB 2026.2.Hs, GO biological process
Description: ubiquitin-dependent protein catabolic process via the N-end rule pathway
Exact source: GO:0071596

Members (5):
- UBR4 (ubiquitin protein ligase E3 component n-recognin 4)
- UBR3 (ubiquitin protein ligase E3 component n-recognin 3)
- UBR2 (ubiquitin protein ligase E3 component n-recognin 2)
- UBR1 (ubiquitin protein ligase E3 component n-recognin 1)
- ATE1 (arginyltransferase 1)
